rDNA heterochromatin
Arabidopsis thaliana, Gene Ontology annotations

A region of heterochromatin located at the rDNA repeats in a chromosome.

Identifier: GO:0033553
Synonyms: ribosomal DNA heterochromatin
Parent terms: is a heterochromatin
Aspect: cellular component
Evidence codes: ISS sequence or structural similarity

Genes annotated directly (1):
- AT5G40530 (S-adenosyl-L-methionine-dependent methyltransferases superfamily protein): located in, ISS
